Sapropterin
Homo sapiens, Harmonizome dataset HMDB Metabolites of Enzymes

Link: http://www.hmdb.ca/metabolites/HMDB00787
Set type: metabolite
Association: protein-metabolite associations by manual literature curation
Measurement: association by literature curation

Genes (7):
- NOS3 (nitric oxide synthase 3)
- PAH (phenylalanine hydroxylase)
- QDPR (quinoid dihydropteridine reductase)
- SPR (sepiapterin reductase)
- TH (tyrosine hydroxylase)
- TPH1 (tryptophan hydroxylase 1)
- TPH2 (tryptophan hydroxylase 2)
